Organism: Mus musculus
Source: Gene Ontology annotations
Aspect: biological process
Evidence codes: IEA electronic annotation; ISO sequence orthology; ISS sequence or structural similarity

Genes annotated directly (5):
- Slc16a3 (solute carrier family 16 (monocarboxylic acid transporters), member 3): involved in, ISS; IEA; ISO
- Slc5a12 (solute carrier family 5 (sodium/glucose cotransporter), member 12): involved in, IEA
- Slc16a7 (solute carrier family 16 (monocarboxylic acid transporters), member 7): involved in, ISS; IEA; ISO
- Slc5a8 (solute carrier family 5 (iodide transporter), member 8): involved in, IEA
- Slc16a1 (solute carrier family 16 (monocarboxylic acid transporters), member 1): involved in, ISO; IEA

Further genes annotated to more specific terms (4):
Acacb, Emb, Myc, Slc25a12

GO term: lactate transmembrane transport
The process in which lactate is transported across a membrane. Lactate is 2-hydroxypropanoate, CH3-CHOH-COOH; L(+)-lactate is formed by anaerobic glycolysis in animal tissues, and DL-lactate is found in sour milk, molasses and certain fruit juices.
Identifier: GO:0035873
Synonyms: lactate membrane transport
Parent terms: is a lactate transport; is a carboxylic acid transmembrane transport
Child terms with annotated genes: plasma membrane lactate transport (7)
